Organism: Homo sapiens
Source: ChEA3 tissue library, all tissues
Content: genes co-expressed with the factor in samples of this tissue

Co-expressed genes (300):
ZBTB8B LHFPL5 TCF23 PDE6A ASPA RP11-307A17.2 MPV17L ZNF713 USHBP1 MCF2L2 C2orf81 OLA1P3 C2orf92 CCDC122 FOXL2NB HCAR1 FAM221A GABPB2 AC156455.2 CTC-281F24.3 NPFFR1 CATSPERG CA5A YWHAQP5 CFAP69
OPRD1 HELB CTD-2554C21.2 SAG AP4S1 PKD1L2 TRIM73 SPATA6L AP006285.1 AP006285.2 ZNF793 WTIP PPP5D1P ZNF891 ZBTB8A AC016712.1 CFAP92 POU5F2 OR7D2 RP5-1000K24.2 PCDHGA8 CRPPA ACOT11 ZNF382 HTN1
INTU ASB3 RP11-153M7.3 RPS6KA5 CTD-2245F17.3 CCDC30 ZDHHC15 NCMAP CFAP97D1 C1orf167 RP11-551L14.4 ZNF674 TMEM213 CATSPERB ZNF26 P2RX5-TAX1BP3 RPAP2 CSPG4P12 CRX RP11-455G16.1 RP11-74M13.4 RP11-484L7.2 PLA2G4C RP11-586D19.1 C5AR2
GALR1 HINFP RP11-286N22.8 GTF2IP7 ZBTB25 CATSPER2 RP11-44F14.1 MORN3 FAM228B LINC02210 TMC2 KIR3DX1 C12orf76 AP002962.1 TSPAN10 MBD5 AGO3 ADAMTSL3 STRC MRLN ZNF527 DZANK1 PDZD7 AAMDC IZUMO2
GSTO2 LRMDA ZNF774 RP11-15G8.1 FBXO48 ZNF8 TIGD1 ZNF791 CEACAM22P CDKL5 ZNF519 ATP1A4 TSLIG3C ZNF347 N4BP2L2 PCDHA4 RP11-252A24.2 ZNF506 FAAP24 KCNE4 CABP4 NUGGC DMAC2L TOR1AIP2 ZNF716
RO60 TMEM212 ZNF99 CNR2 PAAF1 RP11-646I6.3 CLN5 SMIM31 RILPL1 ZNF486 CTD-2521M24.4 SLC25A16 TMEM192 ZC3H6 KCNG4 METTL6 PCDHB1 RP11-791G16.2 SLC36A2 CMB9-22P13.1 SPP2 RGPD5 GTF2IRD2 ZNF280D GPR155
SEC14L6 AC110926.4 ZNF835 WHAMMP3 INO80C FRK CA5B AMN1 SLC35E3 RP11-10O17.1 DOCK8-AS1 RP11-568K15.1 ZNF670-ZNF695 KCNV1 BNIP3P28 OTUD6A PRDM7 ADGRD2 ZNF626 AP5S1 RP11-111M22.2 RP11-339B9.1 WDPCP CRYZL1 TOGARAM2
ZNF829 ABCA9 FAM227A F2RL3 RNFT2 ZNF383 TMEM105 DLEU1 POLN CYB5R5 MDM4 ZNF568 VWA5B1 RPP14 EFCAB3 ZNF233 RP11-229P13.2 SLC9A4 BCAS4 TRAPPC2 DENND2C ODF2L TRIM72 PGM5P2 KIAA2012
ZNF556 ZNF814 WDR93 ZKSCAN3 LETM2 AMD1P4 ZNF665 SUZ12P1 ZNF385C HLA-L AC008072.1 FBXO27 RP3-499B10.3 SLFN12L RP11-515E23.1 CFAP221 ZNF264 ZNF37A ZNF471 KIF6 AL365202.1 ZNF283 ATP8B3 ADRA1A EFCAB11
GRAMD4P3 RP11-169L17.3 GLIPR1L2 LDHAL6CP DRC8 KCTD19 BCL2L15 NOS1 NXNL2 UBE2Q2P2 XPNPEP3 CCDC38 ASB18 RP11-2I17.1 DISP2 RP11-44D5.1 RAD51D RP1-274L7.4 NT5DC3 LINC02898 AP000769.1 SLC26A8 ZNF660 KCNJ5 MPLKIP
PGBD4 HAP1 TRMT10B PCDHA9 GNRHR2 SPATA21 AC073065.3 RP11-617J18.1 FER1L5 INGX CTD-2311M21.2 TMEM236 CCNB3P1 IAH1 ODAPH CCDC169 SLC27A5 TMEM266 ZNF470 ZC3H11D FTO CCDC150 AC000367.1 OLA1P2 ALPK1
C4orf36 CFAP74 CCDC125 GPR82 PTGR2 NR1I3 ABHD1 EYS RP11-453N18.1 TAF8 AC009967.3 ZNG1E TCAF2 XKR9 MOGAT3 RP11-386I23.1 ZNF557 KLC3 TCEANC2 MARCKSL1P2 CRYBB2P1 EPPIN SGK3 ZNF726 AC129778.2

Transcription factor: ZNF442 (zinc finger protein 442)
